NKX3-2 (NK3 homeobox 2)
Homo sapiens, ChEA3 tissue library, heart

Content: genes co-expressed with the factor in samples of this tissue

Co-expressed genes (300):
AC234582.2, SCG2, CTD-2313D3.1, INHA, RP11-159J3.1, GS1-184P14.2, CYTL1, CNN2P4, SUCNR1, RPL41P2, LCN1, TMEM35A, CTHRC1, NIPAL4, AD000091.3, ADAMTS14, CTD-3214H19.4, BX255923.2, SYT12, KRT32, PLPP4, HSPE1P3, MFAP2, AP000936.1, AC005251.3,
TNFRSF18, AC016708.2, MMP11, LL0XNC01-240C2.1, KRT19P1, COL1A1, PPIAP9, PRRX2, EIF3FP3, RP4-641G12.4, ELFN2, KRT8P22, RP11-815J4.7, AC091654.7, SIM2, KRT18P28, TRIM39-RPP21, PRDX4, COX6A1P2, CTXN1, KRT81, AHRR, TRIM62, KRT18P39, FZD2,
RP5-994D16.12, SLCO6A1, LYPD1, SERPINH1P1, PIERCE1, P3H4, CTC-232H10.1, H3P16, SLC12A8, UCN2, CMTM3, NTM, BMP1, TGFBI, SNAP25, CTA-313A17.3, CFAP119, CTD-2278I10.6, PRRT1, RP5-1009N12.1, KRT8P36, FDX1P1, GGTLC3, KRT3, VWA5A,
XKRX, RNFT1P3, SLC25A14, PDLIM7, PSMD10, HMGN2P6, SMARCA1, RP11-692N5.2, AC007919.18, PFN2, CCKAR, GIP, AGRN, STX1A, FKBP10, RTL8B, CLIP3, CACNB3, KLHL4, RPL5P12, KLHDC8A, WNT5A, PAQR6, DRP2, CCDC74A,
SNRPFP1, ST3GAL5, KRT18P29, RPL37P6, CYTH2, SHBG, CTD-3074O7.11, LDOC1, TCEAL8, PHEX, KDELR1, COL4A2, TTYH3, PRAF2, ANP32D, ZCCHC12, DPYSL3, KRT79, KRT8P45, DBN1, MEIOSIN, MRPL30P1, HMGN2P3, CD99, SUGCT,
TCEAL9, CLSTN3, ICAM4, COL4A5, LRRC56, HTRA1, MARVELD1, AP000349.1, AP000349.2, EEF1A1P1, KRT36, PIANP, AP2S1, SHKBP1, SMS, RPS4X, RAB34, PHF23, SCG5, CTD-2073O6.1, GPX7, CTB-162E12.1, RP11-345J13.1, RP11-100G15.7, RP11-137J7.3,
PMCH, TRIM46, MAGED1, RP11-436H11.1, DAPL1, NECTIN2, KRT18P16, GPR173, PCDHA8, SUMF2, EMP3, PLAT, MXRA8, PENK, NUTM2F, BMS1P13, EFEMP2, PMM1, SH3BGRL3, HSPA9P1, SAMD14, SH3BP4, NLGN2, POGLUT2, MRAP2,
TMSB15B, WNT7B, DDX50P2, ZNF804A, RP11-889L3.4, RPS7P14, NAT14, CTD-2033A16.2, RP11-64K12.1, BAX, HMGN2P31, COL5A1, SLC39A7, MAGED4B, CATSPER1, NRSN2, OCRL, RPL12P38, RP11-651P23.4, CCDC74B, RP11-64K7.1, FAM32A, KRT8P8, GMPSP1, PTK7,
SLC17A9, RPL10AP2, VDAC1P10, SV2A, KCTD10, UBA1, COL7A1, RNPEP, AC254995.1, PCDHB10, GGN, PPIAL4C, CSNK1D, RP11-681N23.1, RTL5, NCS1, ELF4, PFN1, DAP, C20orf96, PANX2, PIGS, SF3B4, AC079250.1, NT5DC2,
OLIG2, VASN, CDK5, AGPAT1, ADAM19, MICOS10P3, ACTBP9, ITM2C, HMSD, IFI27L1, EEF1B2P3, ITGA3, TM6SF2, SP6, NOP56P1, AK8, ENC1, PLD3, INTS6L, NACA3P, DAMA-236L13.20, SLIT3, ATAT1, PJVK, SPOCD1,
B3GAT3, C12orf75, APMAP, RPS9, ARMCX6, TEKT5, SSR2, FBXW9, OPRL1, BLMH, SIGMAR1, LTB4R, TMEM132A, CDC25B, CTD-2054N24.1, PIK3R2, ZDHHC12, PRR15, FOXC2, RP11-324J13.1, PANO1, C1QL4, LRRC42, CD276, RPS4XP11,
NTF4, URGCP-MRPS24, RP11-805F19.4, NT5C3AP1, RP11-382N13.3, CTB-60B18.22, RP11-349N19.2, CGB7, MRC2, S100A11, ARHGDIA, TOMM34, LRRC17, GLIS1, CHD3, PSD2, TMSB10, MYL6, EDN2, YKT6, RP11-641D5.1, LDHAP5, PRAG1, BDH2, TBC1D3K
